Organism: Saccharomyces cerevisiae S288C
Source: Saccharomyces Genome Database phenotype annotations

Genes whose perturbation gives this phenotype (1):
- YFH1 (ferroxidase): null, classical genetics PMID:18562474

Phenotype: chemical compound accumulation: decreased (NADP(+))
Parent terms: is a chemical compound accumulation: decreased
